Left ventricular systolic dysfunction
Homo sapiens, Enrichr library DisGeNET

Set type: genes associated with a disease
Resource: https://www.disgenet.org

Genes (14):
- IL6 (interleukin 6)
- CRP (C-reactive protein)
- AGT (angiotensinogen)
- ACE (angiotensin I converting enzyme)
- IL1B (interleukin 1 beta)
- IL1A (interleukin 1 alpha)
- ADRB1 (adrenoceptor beta 1)
- TNNI3 (troponin I3, cardiac type)
- INS (insulin)
- CCR5 (C-C motif chemokine receptor 5)
- IL1RN (interleukin 1 receptor antagonist)
- TNF (tumor necrosis factor)
- APOE (apolipoprotein E)
- AMPD1 (adenosine monophosphate deaminase 1)
